# Elevated expression in Podocytes (cell type) (part 1 of 2)

Organism: Homo sapiens
Source: Human Protein Atlas

Genes (827):
- ZNF85: (cell type enhanced, 10.8 nCPM)
- TPCN2: (cell type enhanced, 40.8 nCPM)
- FRY: (cell type enhanced, 1513.5 nCPM)
- HSF1: (cell type enhanced, 29.2 nCPM)
- AGRN: (cell type enhanced, 132.7 nCPM)
- MED20: (cell type enhanced, 2.8 nCPM)
- SLC37A4: (cell type enhanced, 15.2 nCPM)
- MYO1B: (cell type enhanced, 772.0 nCPM)
- PRKG1: (cell type enhanced, 2490.4 nCPM)
- LAMA5: (cell type enhanced, 157.7 nCPM)
- MGAT4B: (cell type enhanced, 27.6 nCPM)
- MANSC1: (cell type enhanced, 14.7 nCPM)
- PDE4DIP: (cell type enhanced, 1129.4 nCPM)
- ZNF229: (cell type enhanced, 16.5 nCPM)
- PLCG2: (cell type enhanced, 539.4 nCPM)
- TDRD5: (cell type enhanced, 69.7 nCPM)
- XNDC1N: (cell type enhanced, 40.3 nCPM)
- ENSG00000279983: (cell type enhanced, 8.0 nCPM)
- PLA2R1: (cell type enriched, 6773.3 nCPM)
- FZD8: (cell type enhanced, 19.4 nCPM)
- RBFOX1 (RNA binding fox-1 homolog 1): (cell type enhanced, 3330.3 nCPM)
- ZBTB46: (cell type enhanced, 261.7 nCPM)
- RERG: (cell type enhanced, 1212.0 nCPM)
- XKR9: (cell type enhanced, 5.4 nCPM)
- SLC45A1: (cell type enriched, 114.9 nCPM)
- CALHM4: (cell type enhanced, 9.5 nCPM)
- ARHGEF37: (cell type enhanced, 118.5 nCPM)
- KLF7: (cell type enhanced, 697.4 nCPM)
- NEBL: (cell type enhanced, 4258.9 nCPM)
- SRSF6: (cell type enhanced, 46.5 nCPM)
- NOX4 (NADPH oxidase 4): (cell type enhanced, 301.2 nCPM)
- DUSP8: (cell type enhanced, 8.0 nCPM)
- ABCC1: (cell type enhanced, 98.6 nCPM)
- CSDC2 (cold shock domain containing C2): (cell type enhanced, 60.9 nCPM)
- SLC12A7: (cell type enhanced, 17.6 nCPM)
- P3H2: (cell type enhanced, 688.9 nCPM)
- TSPAN2: (cell type enhanced, 313.1 nCPM)
- FBXL7: (cell type enhanced, 947.2 nCPM)
- PABPN1: (cell type enhanced, 184.0 nCPM)
- MAP6: (cell type enhanced, 258.9 nCPM)
- PLEKHM1: (cell type enhanced, 27.4 nCPM)
- MAD1L1: (cell type enhanced, 83.9 nCPM)
- FBXO17: (cell type enhanced, 80.8 nCPM)
- CRELD1: (cell type enhanced, 19.6 nCPM)
- TBC1D9B: (cell type enhanced, 51.4 nCPM)
- WNT3: (cell type enhanced, 14.5 nCPM)
- ENSG00000283782: (cell type enhanced, 221.2 nCPM)
- ZNF197: (cell type enhanced, 37.9 nCPM)
- LRRC66: (cell type enhanced, 32.5 nCPM)
- KLHL29: (cell type enhanced, 1938.3 nCPM)
- ZNF71: (cell type enhanced, 9.0 nCPM)
- RAB9B: (group enriched, 3.1 nCPM)
- ZNF208: (cell type enhanced, 81.6 nCPM)
- LRRC57: (cell type enhanced, 11.4 nCPM)
- ZNF501: (cell type enhanced, 2.6 nCPM)
- WDFY1: (cell type enhanced, 72.5 nCPM)
- ARHGEF12: (cell type enhanced, 1102.1 nCPM)
- ZNF844: (cell type enhanced, 16.5 nCPM)
- KCNA4: (cell type enhanced, 16.5 nCPM)
- ILDR2: (cell type enhanced, 98.3 nCPM)
- STN1 (STN1 subunit of CST complex): (cell type enhanced, 63.2 nCPM)
- PCDHB16: (cell type enhanced, 1.3 nCPM)
- GOLGA6L9: (cell type enhanced, 5.9 nCPM)
- TOM1L2: (cell type enhanced, 919.6 nCPM)
- ITCH: (cell type enhanced, 211.1 nCPM)
- KRIT1: (group enriched, 106.6 nCPM)
- SNX14: (cell type enhanced, 108.7 nCPM)
- ENSG00000267173: (cell type enhanced, 2.1 nCPM)
- NOS1AP: (cell type enhanced, 515.7 nCPM)
- EGLN1: (cell type enhanced, 57.6 nCPM)
- PTPN7 (protein tyrosine phosphatase non-receptor type 7): (cell type enhanced, 51.1 nCPM)
- SMIM10L1: (cell type enhanced, 8.5 nCPM)
- NFASC: (cell type enhanced, 1255.9 nCPM)
- APPBP2: (cell type enhanced, 326.8 nCPM)
- FOXE3: (cell type enhanced, 1.0 nCPM)
- NGF: (cell type enhanced, 53.4 nCPM)
- ITGB8: (cell type enhanced, 1445.4 nCPM)
- IL17RC: (cell type enhanced, 16.0 nCPM)
- CR1: (cell type enhanced, 706.7 nCPM)
- C1QL1 (complement C1q like 1): (cell type enhanced, 74.3 nCPM)
- CEACAM19: (cell type enhanced, 147.9 nCPM)
- RDH13: (group enriched, 22.2 nCPM)
- HHAT: (cell type enhanced, 29.9 nCPM)
- FAM220A: (cell type enhanced, 3.9 nCPM)
- RBAK-RBAKDN: (group enriched, 60.4 nCPM)
- ARHGAP28 (Rho GTPase activating protein 28): (cell type enhanced, 1005.6 nCPM)
- MICA: (cell type enhanced, 59.1 nCPM)
- EIF4E3: (cell type enhanced, 36.4 nCPM)
- TNS3: (cell type enhanced, 693.3 nCPM)
- TMEM102: (cell type enhanced, 1.5 nCPM)
- TUBB: (cell type enhanced, 25.0 nCPM)
- FGF1: (group enriched, 2008.5 nCPM)
- RASL11B: (group enriched, 53.2 nCPM)
- GOLIM4: (cell type enhanced, 323.1 nCPM)
- SPSB1: (cell type enhanced, 220.4 nCPM)
- FNBP1L: (cell type enhanced, 553.1 nCPM)
- CALHM5: (cell type enhanced, 23.0 nCPM)
- C6orf47 (chromosome 6 open reading frame 47): (cell type enhanced, 3.6 nCPM)
- NUP160: (cell type enhanced, 58.1 nCPM)
- SEPTIN11: (cell type enhanced, 463.8 nCPM)
- INTS12: (cell type enhanced, 703.3 nCPM)
- ANAPC10: (cell type enhanced, 88.0 nCPM)
- LEPR: (cell type enhanced, 204.7 nCPM)
- PRKCI: (cell type enhanced, 382.8 nCPM)
- DCP1B: (cell type enhanced, 47.2 nCPM)
- LOX: (cell type enhanced, 68.1 nCPM)
- LTB4R: (cell type enhanced, 3.6 nCPM)
- TAF1L: (cell type enhanced, 1.3 nCPM)
- ADHFE1: (cell type enhanced, 48.8 nCPM)
- MC1R: (cell type enhanced, 5.9 nCPM)
- NDN: (cell type enhanced, 10.1 nCPM)
- ARHGAP11B: (cell type enhanced, 3.9 nCPM)
- FOXO6: (cell type enhanced, 2.6 nCPM)
- EPB41L5: (cell type enhanced, 1344.4 nCPM)
- PCDHB14: (group enriched, 4.1 nCPM)
- TET2: (cell type enhanced, 813.5 nCPM)
- FBXO21: (cell type enhanced, 494.5 nCPM)
- PIP4K2B: (cell type enhanced, 39.5 nCPM)
- FRMD7 (FERM domain containing 7): (cell type enhanced, 1.0 nCPM)
- CRLS1: (cell type enhanced, 49.8 nCPM)
- LARGE1: (cell type enhanced, 2027.4 nCPM)
- CDC42EP2: (group enriched, 18.1 nCPM)
- CDKN1C: (cell type enhanced, 512.8 nCPM)
- C1R (complement C1r): (cell type enhanced, 35.1 nCPM)
- SRD5A3: (cell type enhanced, 9.5 nCPM)
- PTPA: (cell type enhanced, 21.9 nCPM)
- SGPL1 (sphingosine-1-phosphate lyase 1): (cell type enhanced, 40.0 nCPM)
- FIGN: (cell type enhanced, 365.2 nCPM)
- TRAM2: (cell type enhanced, 210.1 nCPM)
- NDNF: (cell type enhanced, 470.5 nCPM)
- MTMR10: (cell type enhanced, 95.5 nCPM)
- ZSWIM5: (cell type enhanced, 254.0 nCPM)
- HS3ST3A1: (cell type enhanced, 119.0 nCPM)
- ZSWIM6 (zinc finger SWIM-type containing 6): (cell type enhanced, 1946.6 nCPM)
- ICOSLG: (cell type enhanced, 3.1 nCPM)
- CCBE1: (cell type enhanced, 1052.3 nCPM)
- CHTF8: (cell type enhanced, 30.7 nCPM)
- HTRA1: (cell type enhanced, 616.6 nCPM)
- TRIM27: (cell type enhanced, 26.6 nCPM)
- HOXA9: (cell type enhanced, 29.7 nCPM)
- SLC6A2 (solute carrier family 6 member 2): (cell type enhanced, 8.5 nCPM)
- WT1: (cell type enhanced, 814.3 nCPM)
- GET1: (cell type enhanced, 63.2 nCPM)
- NFATC3: (cell type enhanced, 353.9 nCPM)
- NPR3: (cell type enhanced, 290.9 nCPM)
- COL4A3: (cell type enhanced, 2819.5 nCPM)
- TSHZ3: (cell type enhanced, 120.8 nCPM)
- LRCH4: (cell type enhanced, 20.1 nCPM)
- CDK3: (cell type enhanced, 9.8 nCPM)
- CDS1: (cell type enhanced, 226.4 nCPM)
- ENSG00000269547: (cell type enhanced, 5.7 nCPM)
- PARVA (parvin alpha): (cell type enhanced, 463.0 nCPM)
- ENSG00000285218: (group enriched, 332.4 nCPM)
- GTF2H2: (cell type enhanced, 23.2 nCPM)
- FAM81A (family with sequence similarity 81 member A): (cell type enhanced, 162.9 nCPM)
- SOST: (cell type enhanced, 11.1 nCPM)
- MTSS1: (cell type enhanced, 1518.9 nCPM)
- GLUD2: (cell type enhanced, 1.0 nCPM)
- TMEM178A: (cell type enhanced, 160.5 nCPM)
- EPHA7: (cell type enhanced, 85.4 nCPM)
- FNBP4: (cell type enhanced, 154.3 nCPM)
- ZNF365: (cell type enhanced, 5.7 nCPM)
- HFM1: (cell type enhanced, 104.5 nCPM)
- APBB2: (cell type enhanced, 1784.0 nCPM)
- KCTD11: (cell type enhanced, 4.9 nCPM)
- ENSG00000266202: (cell type enhanced, 15.5 nCPM)
- PLEKHH2 (pleckstrin homology, MyTH4 and FERM domain containing H2): (cell type enhanced, 219.9 nCPM)
- TAF15: (cell type enhanced, 375.5 nCPM)
- MCM8: (cell type enhanced, 7.5 nCPM)
- KANSL1: (cell type enhanced, 417.1 nCPM)
- ZKSCAN7: (cell type enhanced, 6.2 nCPM)
- WASHC1: (cell type enhanced, 326.8 nCPM)
- MANSC4 (MANSC domain containing 4): (cell type enhanced, 10.3 nCPM)
- ZBTB7C: (cell type enhanced, 544.1 nCPM)
- POLN: (cell type enhanced, 17.8 nCPM)
- SULF1: (cell type enhanced, 574.0 nCPM)
- MCRIP1: (cell type enhanced, 32.5 nCPM)
- C2: (cell type enhanced, 11.6 nCPM)
- GLIS2: (cell type enhanced, 9.5 nCPM)
- ZNF780A: (cell type enhanced, 15.5 nCPM)
- DYNC1I1: (cell type enhanced, 687.1 nCPM)
- IL11RA: (cell type enhanced, 15.2 nCPM)
- ST3GAL6: (cell type enhanced, 1444.3 nCPM)
- BTBD7: (cell type enhanced, 120.5 nCPM)
- TNXB: (cell type enhanced, 5.2 nCPM)
- PTPN14: (cell type enhanced, 666.4 nCPM)
- ITGA3: (cell type enhanced, 417.1 nCPM)
- NPAS3: (cell type enhanced, 4480.6 nCPM)
- KLHL42: (cell type enhanced, 260.7 nCPM)
- NPNT: (cell type enhanced, 1851.9 nCPM)
- VPS53: (cell type enhanced, 123.4 nCPM)
- AL354822.1: (cell type enhanced, 7.2 nCPM)
- BMERB1: (cell type enhanced, 95.5 nCPM)
- CECR2: (cell type enhanced, 251.9 nCPM)
- GJA3: (cell type enhanced, 15.2 nCPM)
- TIMM23B: (cell type enhanced, 123.9 nCPM)
- SPIN4: (cell type enhanced, 5.9 nCPM)
- SERPINI2: (cell type enhanced, 146.9 nCPM)
- BORCS8-MEF2B: (group enriched, 8.0 nCPM)
- NBPF19: (cell type enhanced, 95.0 nCPM)
- DEMA1: (cell type enhanced, 13.4 nCPM)
- PTEN: (cell type enhanced, 155.6 nCPM)
- ST6GALNAC3: (cell type enhanced, 8623.1 nCPM)
- GOLGA8B: (cell type enhanced, 166.0 nCPM)
- NANOG: (cell type enhanced, 1.8 nCPM)
- ZNF251: (cell type enhanced, 51.6 nCPM)
- PRR3: (cell type enhanced, 13.4 nCPM)
- SYNCRIP: (cell type enhanced, 34.3 nCPM)
- TMEM150C: (cell type enhanced, 288.8 nCPM)
- TCF7L1: (cell type enhanced, 593.9 nCPM)
- ZBTB4: (cell type enhanced, 94.2 nCPM)
- PAWR: (cell type enhanced, 689.9 nCPM)
- IL17RD: (cell type enhanced, 79.2 nCPM)
- RABGAP1L: (cell type enhanced, 1591.7 nCPM)
- PARD6G: (cell type enhanced, 333.5 nCPM)
- MAGI2: (cell type enriched, 40893.6 nCPM)
- MRGPRF (MAS related GPR family member F): (cell type enhanced, 56.5 nCPM)
- ADAMTS19: (cell type enhanced, 1207.1 nCPM)
- AMOTL2: (cell type enhanced, 85.9 nCPM)
- DDX51: (cell type enhanced, 7.2 nCPM)
- NPR1 (natriuretic peptide receptor 1): (cell type enhanced, 60.9 nCPM)
- WDR49: (cell type enhanced, 405.5 nCPM)
- TRIM69: (cell type enhanced, 12.4 nCPM)
- FOXD1: (cell type enhanced, 12.6 nCPM)
- SMO: (cell type enhanced, 37.4 nCPM)
- GULP1: (cell type enhanced, 819.5 nCPM)
- PODXL: (cell type enriched, 2497.9 nCPM)
- SPICE1: (cell type enhanced, 42.6 nCPM)
- TOP3A: (cell type enhanced, 16.0 nCPM)
- CLEC4A: (cell type enhanced, 10.3 nCPM)
- NPFFR1 (neuropeptide FF receptor 1): (cell type enhanced, 6.7 nCPM)
- OR2T12: (cell type enhanced, 1.3 nCPM)
- SORT1: (cell type enhanced, 446.5 nCPM)
- ZNF721: (cell type enhanced, 205.2 nCPM)
- BTC: (cell type enhanced, 52.7 nCPM)
- ALS2CL: (cell type enhanced, 1308.6 nCPM)
- CGNL1: (cell type enhanced, 590.0 nCPM)
- CDKL3: (cell type enhanced, 57.0 nCPM)
- SDHA: (cell type enhanced, 41.8 nCPM)
- MED18: (cell type enhanced, 2.8 nCPM)
- SDR42E1: (cell type enhanced, 17.3 nCPM)
- PALS1: (cell type enhanced, 637.0 nCPM)
- NRIP2: (cell type enhanced, 20.9 nCPM)
- SPOCK1: (cell type enhanced, 2117.2 nCPM)
- BORCS5: (cell type enhanced, 73.0 nCPM)
- TNKS: (cell type enhanced, 326.5 nCPM)
- NLK: (cell type enhanced, 841.9 nCPM)
- TMEM217: (cell type enhanced, 5.4 nCPM)
- TEN1: (cell type enhanced, 5.2 nCPM)
- SGK3: (cell type enhanced, 155.9 nCPM)
- CEP63: (cell type enhanced, 39.7 nCPM)
- DLG2: (cell type enhanced, 2874.7 nCPM)
- SLC25A32: (cell type enhanced, 42.8 nCPM)
- USP46: (cell type enhanced, 305.8 nCPM)
- ISX: (cell type enhanced, 14.7 nCPM)
- ZDBF2: (cell type enhanced, 44.9 nCPM)
- CPNE8: (cell type enhanced, 864.4 nCPM)
- PPFIA4: (cell type enhanced, 169.6 nCPM)
- ACTN4: (cell type enhanced, 1068.5 nCPM)
- SH3BGR: (cell type enhanced, 9.0 nCPM)
- COL7A1 (collagen type VII alpha 1 chain): (cell type enhanced, 51.4 nCPM)
- PLGLB2: (cell type enhanced, 1.5 nCPM)
- PLCL2 (phospholipase C like 2): (cell type enhanced, 144.0 nCPM)
- GAS1: (cell type enhanced, 61.9 nCPM)
- ZNF773: (cell type enhanced, 5.7 nCPM)
- DHRS3: (cell type enhanced, 548.7 nCPM)
- ZMAT1: (cell type enhanced, 200.3 nCPM)
- POLA2: (cell type enhanced, 44.9 nCPM)
- A4GALT: (cell type enhanced, 20.9 nCPM)
- IBTK: (cell type enhanced, 104.3 nCPM)
- PTPN13: (cell type enhanced, 1754.6 nCPM)
- NPIPA2: (cell type enhanced, 1.0 nCPM)
- ARRDC4: (cell type enhanced, 243.4 nCPM)
- C8orf58: (cell type enhanced, 25.6 nCPM)
- MAML1: (cell type enhanced, 27.9 nCPM)
- CTAGE1: (group enriched, 1.8 nCPM)
- LRRC37A2: (cell type enhanced, 29.7 nCPM)
- ENSG00000281039: (cell type enhanced, 68.9 nCPM)
- DPY19L3: (cell type enhanced, 202.9 nCPM)
- FAM43A (family with sequence similarity 43 member A): (cell type enhanced, 53.9 nCPM)
- OR56A1: (cell type enhanced, 1.3 nCPM)
- SLC25A24: (cell type enhanced, 64.0 nCPM)
- CFP: (cell type enhanced, 1.0 nCPM)
- SRSF1: (cell type enhanced, 7.2 nCPM)
- CHD1L: (cell type enhanced, 35.9 nCPM)
- PRDM5: (cell type enhanced, 318.8 nCPM)
- CNPY1: (cell type enhanced, 1.3 nCPM)
- MTMR9: (cell type enhanced, 37.2 nCPM)
- B3GALT4: (cell type enhanced, 13.7 nCPM)
- CRB2: (cell type enhanced, 160.5 nCPM)
- TNNT2: (group enriched, 112.8 nCPM)
- PTPN9: (cell type enhanced, 211.9 nCPM)
- FAM47E-STBD1: (cell type enhanced, 14.7 nCPM)
- VEGFA: (cell type enhanced, 1272.4 nCPM)
- FAM89A: (cell type enhanced, 154.3 nCPM)
- MTARC1: (cell type enhanced, 8.3 nCPM)
- FAT1: (cell type enhanced, 523.9 nCPM)
- SLC48A1: (cell type enhanced, 81.6 nCPM)
- SH3RF1: (cell type enhanced, 847.1 nCPM)
- LRFN4: (cell type enhanced, 26.6 nCPM)
- FZD2: (cell type enhanced, 17.0 nCPM)
- TIGD5: (cell type enhanced, 2.6 nCPM)
- DUSP16: (cell type enhanced, 116.1 nCPM)
- DNAAF4: (cell type enhanced, 42.6 nCPM)
- BCAM: (cell type enhanced, 387.4 nCPM)
- SCAMP3: (cell type enhanced, 18.1 nCPM)
- XKR6: (cell type enhanced, 409.1 nCPM)
- ANKRD45: (cell type enhanced, 4.6 nCPM)
- FOXP1: (cell type enhanced, 530.1 nCPM)
- ARHGAP29: (cell type enhanced, 400.6 nCPM)
- ITIH5: (cell type enhanced, 311.0 nCPM)
- MME: (cell type enhanced, 2387.7 nCPM)
- GOLGA8M: (cell type enhanced, 4.6 nCPM)
- TIGAR: (group enriched, 13.7 nCPM)
- WIPF3: (cell type enhanced, 527.8 nCPM)
- TPBG: (cell type enhanced, 17.8 nCPM)
- ENSG00000285253: (cell type enhanced, 81.8 nCPM)
- CRACD: (cell type enhanced, 462.3 nCPM)
- NBPF14: (cell type enhanced, 91.4 nCPM)
- SYNJ2BP-COX16: (cell type enhanced, 5.4 nCPM)
- SLC25A26: (cell type enhanced, 68.7 nCPM)
- ROBO2 (roundabout guidance receptor 2): (cell type enhanced, 917.5 nCPM)
- TMCC3: (cell type enhanced, 237.7 nCPM)
- PCARE: (cell type enhanced, 5.9 nCPM)
- MSRB3: (cell type enhanced, 353.3 nCPM)
- MXRA8: (cell type enhanced, 105.0 nCPM)
- PPP1R3B: (cell type enhanced, 17.0 nCPM)
- TACR3 (tachykinin receptor 3): (cell type enhanced, 90.9 nCPM)
- SDCCAG8: (cell type enhanced, 192.0 nCPM)
- VWA7: (cell type enhanced, 2.3 nCPM)
- NLRP7: (cell type enhanced, 1.3 nCPM)
- RBSN: (cell type enhanced, 29.2 nCPM)
- ATP10D: (cell type enhanced, 247.8 nCPM)
- C1RL: (cell type enhanced, 34.6 nCPM)
- KLF13: (cell type enhanced, 42.6 nCPM)
- NAA60: (cell type enhanced, 16.8 nCPM)
- LAT: (cell type enhanced, 7.0 nCPM)
- SOCS5: (group enriched, 51.4 nCPM)
- SEMA5A: (cell type enhanced, 2208.0 nCPM)
- CORO2B (coronin 2B): (cell type enhanced, 369.9 nCPM)
- NAPEPLD: (cell type enhanced, 258.6 nCPM)
- PLEKHA2: (cell type enhanced, 252.4 nCPM)
- CLIC5: (group enriched, 3048.4 nCPM)
- ABLIM2: (cell type enhanced, 1220.0 nCPM)
- LENG8: (cell type enhanced, 208.0 nCPM)
- TMEM266 (transmembrane protein 266): (cell type enhanced, 326.2 nCPM)
- SAP25: (cell type enhanced, 9.5 nCPM)
- CCDC148: (cell type enhanced, 294.2 nCPM)
- RETREG1: (cell type enhanced, 806.0 nCPM)
- EEF2K: (cell type enhanced, 48.3 nCPM)
- DST: (cell type enhanced, 1829.7 nCPM)
- NPHS1: (cell type enriched, 1832.8 nCPM)
- CLTRN: (cell type enhanced, 4.6 nCPM)
- TPTEP2-CSNK1E: (cell type enhanced, 100.4 nCPM)
- LRRD1: (cell type enhanced, 1.5 nCPM)
- IFRD1: (cell type enhanced, 49.6 nCPM)
- DOCK5: (cell type enhanced, 2267.7 nCPM)
- IPCEF1: (cell type enhanced, 56.0 nCPM)
- ENSG00000259371: (group enriched, 1.3 nCPM)
- MDC1: (cell type enhanced, 15.7 nCPM)
- NSF: (cell type enhanced, 91.4 nCPM)
- NES (nestin): (cell type enhanced, 141.2 nCPM)
- PKD2L1: (cell type enhanced, 16.5 nCPM)
- RBPMS (RNA binding protein, mRNA processing factor): (cell type enhanced, 2053.4 nCPM)
- SPTB: (cell type enhanced, 113.6 nCPM)
- TBC1D1: (cell type enhanced, 426.1 nCPM)
- DNAJC28: (cell type enhanced, 3.6 nCPM)
- FLRT3: (cell type enhanced, 214.7 nCPM)
- NPIPA5: (cell type enhanced, 1.8 nCPM)
- INSYN1: (cell type enhanced, 19.4 nCPM)
- EFNB1: (cell type enhanced, 77.4 nCPM)
- ORAI3: (cell type enhanced, 8.5 nCPM)
- CCDC13: (cell type enhanced, 6.7 nCPM)
- SEMA3G: (cell type enhanced, 54.5 nCPM)
- BFAR: (cell type enhanced, 24.0 nCPM)
- RFLNB: (cell type enhanced, 11.1 nCPM)
- ENSG00000285085: (cell type enhanced, 1.0 nCPM)
- TYRO3 (TYRO3 protein tyrosine kinase): (cell type enriched, 442.6 nCPM)
- NECAB1: (cell type enhanced, 454.3 nCPM)
- DACH1 (dachshund family transcription factor 1): (cell type enhanced, 5507.1 nCPM)
- SURF4: (cell type enhanced, 25.8 nCPM)
- ZNF727 (zinc finger protein 727): (group enriched, 28.6 nCPM)
- FERMT2: (cell type enhanced, 360.0 nCPM)
- CACFD1: (cell type enhanced, 7.7 nCPM)
- TMIE: (cell type enhanced, 5.4 nCPM)
- RCAN1: (cell type enhanced, 114.6 nCPM)
- FKBP5: (cell type enhanced, 1716.6 nCPM)
- CNKSR3: (cell type enhanced, 262.0 nCPM)
- WDR27 (WD repeat domain 27): (group enriched, 90.6 nCPM)
- UMAD1: (group enriched, 277.5 nCPM)
- C12orf56: (cell type enhanced, 51.4 nCPM)
- MFSD6: (cell type enhanced, 246.5 nCPM)
- NECAP1 (NECAP endocytosis associated 1): (cell type enhanced, 15.5 nCPM)
- PTPRQ: (cell type enriched, 9487.7 nCPM)
- KAT6B: (cell type enhanced, 169.8 nCPM)
- ADAM28: (cell type enhanced, 221.4 nCPM)
- SOX2: (cell type enhanced, 4.1 nCPM)
- VPS11 (VPS11 core subunit of CORVET and HOPS complexes): (cell type enhanced, 8.3 nCPM)
- TRPC6: (cell type enhanced, 241.3 nCPM)
- SRGAP2C: (cell type enriched, 745.9 nCPM)
- DCBLD2: (cell type enhanced, 218.6 nCPM)
- CRK: (cell type enhanced, 50.3 nCPM)
- PHYHIP: (cell type enhanced, 111.8 nCPM)
- INO80D: (cell type enhanced, 101.7 nCPM)
- CTNND1: (cell type enhanced, 142.5 nCPM)
- CLIP4: (cell type enhanced, 577.9 nCPM)
- MBOAT7: (cell type enhanced, 23.7 nCPM)
- UACA (uveal autoantigen with coiled-coil domains and ankyrin repeats): (cell type enhanced, 994.7 nCPM)
- COG5: (cell type enhanced, 225.8 nCPM)
- GTF2H2C: (cell type enhanced, 23.5 nCPM)
